Organism: Aspergillus nidulans FGSC A4
Source: Gene Ontology annotations
Aspect: biological process
Evidence codes: IBA biological aspect of ancestor; IEA electronic annotation

Genes annotated directly (2):
- ANIA_03061 (AAA family ATPase VPS4): involved in, IBA
- ANIA_01293 (vacuolar protein sorting family 37 protein): involved in, IBA; IEA

Genes annotated directly: involved in, IEA (7):
ANIA_10129 ANIA_07106 ANIA_06898 ANIA_02521 hulA ANIA_06920 snf7

Further genes annotated to more specific terms (8):
ANIA_03003 ANIA_07037 ANIA_05710 vps27 ANIA_00831 hse1 bro1 ANIA_00777

GO term: ubiquitin-dependent protein catabolic process via the multivesicular body sorting pathway
The chemical reactions and pathways resulting in the breakdown of a protein or peptide covalently tagged with ubiquitin, via the multivesicular body (MVB) sorting pathway; ubiquitin-tagged proteins are sorted into MVBs, and delivered to a lysosome/vacuole for degradation.
Identifier: GO:0043162
Synonyms: ubiquitin-dependent protein breakdown via the multivesicular body pathway; ubiquitin-dependent protein catabolic process via the MVB pathway; ubiquitin-dependent protein catabolism via the MVB pathway; ubiquitin-dependent protein degradation via the multivesicular body pathway
Parent terms: is a ubiquitin-dependent protein catabolic process
Child terms with annotated genes: protein transport to vacuole involved in ubiquitin-dependent protein catabolic process via the multivesicular body sorting pathway (14)
